Organism: Danio rerio
Source: Alliance of Genome Resources disease annotations
Evidence codes: IEA electronic annotation

Associated genes (2):
- nfu1 (NFU1 iron-sulfur cluster scaffold homolog (S. cerevisiae)): implicated via orthology, IEA based on NFU1 (Hsa)
- zgc:110319 (zgc:110319): implicated via orthology, IEA based on NFU1 (Hsa), NFU1 (Sce), nfu-1 (Cel)

Disease: multiple mitochondrial dysfunctions syndrome 1
A multiple mitochondrial dysfunctions syndrome that is characterized by weakness, respiratory failure, lack of neurologic development, lactic acidosis, and early death, and has material basis in autosomal recessive inheritance of homozygous or compound heterozygous mutation in the NFU1 iron-sulfur cluster scaffold gene on chromosome 2p13.
Identifier: DOID:0080133
Synonyms: MMDS1; NFU1 deficiency; NFU1-related condition
Parent terms: is a autosomal recessive disease; is a multiple mitochondrial dysfunctions syndrome
